# pancreatic islet cancer cell

Organism: Homo sapiens
Source: Harmonizome dataset TISSUES Text-mining Tissue Protein Expression Evidence Scores
Set type: tissue
Association: protein-tissue associations from automated text-mining of biomedical literature
Measurement: association by text-mining

Genes (12):
GAST EXOC5 SCTR NMB SST GRP CASR MEN1 GCG CHGA ATP12A ATP4A
